DNA-templated transcription elongation
Candidozyma auris, Gene Ontology annotations

The extension of an RNA molecule after transcription initiation and promoter clearance at a DNA-dependent RNA polymerase promoter by the addition of ribonucleotides catalyzed by an RNA polymerase.

Identifier: GO:0006354
Synonyms: DNA-dependent transcription, elongation; DNA-templated transcription, elongation; transcription elongation, DNA-dependent; transcriptional elongation, DNA-dependent
Parent terms: is a RNA biosynthetic process; part of DNA-templated transcription
Child terms with annotated genes: transcription elongation by RNA polymerase II (4)
Aspect: biological process
Evidence codes: IEA electronic annotation

Genes annotated directly (1):
- B9J08_003861: acts upstream of or within, IEA

Further genes annotated to more specific terms (3):
- B9J08_004980
- B9J08_001557
- B9J08_004402
